# Prostate_Nadiminty06_110genes

Organism: Homo sapiens
Source: GeneSigDB
Tissue: Prostate
Study organism: Human
Platform: Custom cDNA Array
Source paper: PMID 16533764, Table31

Table 3. PSA-regulated genes grouped into function classes

Genes (75):
- A2M (alpha-2-macroglobulin)
- ABCB7 (ATP binding cassette subfamily B member 7)
- BAG2 (BAG cochaperone 2)
- BNIP2 (BCL2 interacting protein 2)
- BTG1 (BTG anti-proliferation factor 1)
- C1S (complement C1s)
- CCN2 (cellular communication network factor 2)
- CD55 (CD55 molecule (Cromer blood group))
- CELF1 (CUGBP Elav-like family member 1)
- CNN1 (calponin 1)
- CTNNB1 (catenin beta 1)
- DAG1 (dystroglycan 1)
- DEK (DEK proto-oncogene)
- DSTN (destrin, actin depolymerizing factor)
- EDN1 (endothelin 1)
- EEF2 (eukaryotic translation elongation factor 2)
- EIF1 (eukaryotic translation initiation factor 1)
- EIF2S1 (eukaryotic translation initiation factor 2 subunit alpha)
- EIF5 (eukaryotic translation initiation factor 5)
- EIF5A (eukaryotic translation initiation factor 5A)
- ELK3 (ETS transcription factor ELK3)
- EPOR (erythropoietin receptor)
- EPS8 (EGFR pathway substrate 8, signaling adaptor)
- ETS2 (ETS proto-oncogene 2, transcription factor)
- FCMR (Fc mu receptor)
- FEZ1 (fasciculation and elongation protein zeta 1)
- FOSL2 (FOS like 2, AP-1 transcription factor subunit)
- GATAD1 (GATA zinc finger domain containing 1)
- GLO1 (glyoxalase I)
- GSPT1 (G1 to S phase transition 1)
- GTF2H3 (general transcription factor IIH subunit 3)
- HIPK2 (homeodomain interacting protein kinase 2)
- HLA-C (major histocompatibility complex, class I, C)
- IFITM3 (interferon induced transmembrane protein 3)
- IGFBP3 (insulin like growth factor binding protein 3)
- IL18 (interleukin 18)
- ITGA7 (integrin subunit alpha 7)
- LAMA4 (laminin subunit alpha 4)
- MAL (mal, T cell differentiation protein (MAL blood group))
- MALAT1 (metastasis associated lung adenocarcinoma transcript 1)
- MEGF6 (multiple EGF like domains 6)
- MGST1 (microsomal glutathione S-transferase 1)
- MTHFD1 (methylenetetrahydrofolate dehydrogenase, cyclohydrolase and formyltetrahydrofolate synthetase 1)
- MTIF3 (mitochondrial translational initiation factor 3)
- MTSS1 (MTSS I-BAR domain containing 1)
- NCOA1 (nuclear receptor coactivator 1)
- NEAT1 (nuclear paraspeckle assembly transcript 1)
- NRP2 (neuropilin 2)
- NT5E (5'-nucleotidase ecto)
- PAIP2 (poly(A) binding protein interacting protein 2)
- PBX1 (PBX homeobox 1)
- PDGFRA (platelet derived growth factor receptor alpha)
- PLPP3 (phospholipid phosphatase 3)
- PLXNB1 (plexin B1)
- PRAME (PRAME nuclear receptor transcriptional regulator)
- PYM1 (PYM1 exon junction complex associated factor)
- RUNX2 (RUNX family transcription factor 2)
- SLC16A1 (solute carrier family 16 member 1)
- SLC25A4 (solute carrier family 25 member 4)
- SLC25A5 (solute carrier family 25 member 5)
- SORL1 (sortilin related receptor 1)
- SPIB (Spi-B transcription factor)
- SYK (spleen associated tyrosine kinase)
- TAF1 (TATA-box binding protein associated factor 1)
- TAP1 (transporter 1, ATP binding cassette subfamily B member)
- TCN2 (transcobalamin 2)
- THBS1 (thrombospondin 1)
- TIMP2 (TIMP metallopeptidase inhibitor 2)
- TMBIM6 (transmembrane BAX inhibitor motif containing 6)
- TNFRSF11B (TNF receptor superfamily member 11b)
- TSC22D1 (TSC22 domain family member 1)
- TWSG1 (twisted gastrulation BMP signaling modulator 1)
- USP9X (ubiquitin specific peptidase 9 X-linked)
- UTRN (utrophin)
- WIF1 (Wnt inhibitory factor 1)
